Disease: immunodeficiency 64
Species: Rattus norvegicus
Database: Rat Genome Database disease ontology annotations
Description: A T cell, B cell, and NK cell deficiency characterized by variably decreased numbers of T cells, lesser deficiencies of B and NK cells, decreased phosphorylation of the extracellular-signal-regulated serine kinase ERK in T and B cells, and onset in early childhood of recurrent bacterial, viral, and fungal infections that has material basis in homozygous or compound heterozygous mutation in the RASGRP1 gene on chromosome 15q14.
Identifier: DOID:0111980
Synonyms: IMD64; immunodeficiency-64 with lymphoproliferation; RASGRP1-RELATED CONDITION
Parent terms: is a autosomal recessive disease; is a T cell, B cell, and NK cell deficiency
Evidence codes: ISO sequence orthology

Genes annotated directly (1):
- Rasgrp1 (RAS guanyl releasing protein 1): ISO from OMIM; ISO from ClinVar PMID:11017103
